Organism: Rattus norvegicus
Source: Rat Genome Database disease ontology annotations
Evidence codes: ISO sequence orthology

Genes annotated directly (1):
- Camk2b (calcium/calmodulin-dependent protein kinase II beta): ISO from OMIM; ISO from ClinVar PMID:25741868

Disease: autosomal dominant intellectual developmental disorder 54
An autosomal dominant intellectual developmental disorder that has material basis in heterozygous mutation in the CAMK2B gene on chromosome 7p13.
Identifier: DOID:0080230
Synonyms: autosomal dominant mental retardation 54; CAMK2B-RELATED CONDITION; INTELLECTUAL DISABILITY, AUTOSOMAL DOMINANT 54; MRD54
Parent terms: is a autosomal dominant intellectual developmental disorder
